MFE-280
Homo sapiens, Enrichr library DepMap WG CRISPR Screens Sanger CellLines 2019

Set type: genes whose CRISPR knockout reduces the fitness of a cancer cell line
Resource: https://depmap.org/

Genes (170):
ADAR, AKR1C2, AP3S1, APC, APOE, ARPC2, ARPC3, ATL2, BAG4, BARD1, BIRC6, BOLA3, BTAF1, BUD13, C12orf75, C19orf53, CAB39, CCDC144A, CCDC174, CCNE1, CCNL1, CCNYL1, CD3D, CD9, CDCA5,
CDK2, CEP192, CEP70, CEP85, CMC1, CNR1, COQ4, COX19, COX20, COXFA4, CRIPTO, CSNK2A1, CTDNEP1, CUL1, CYP3A43, DDX11, DDX3X, DEFB103A, DPAGT1, DRD5, DYNLL1, EEF1G, EIF2B1, ENAH, ERBB3,
ERLN, ESCO2, FAAP20, FAM133B, FAM91A1, FCER1A, GABARAP, GINM1, GLRX, GPX4, GTF2IRD2B, H2AC7, HNRNPA1, HSP90AA1, HSPD1, HYDIN, HYOU1, INTS5, IQCB1, ISCA2, KCNH5, KCNJ14, KISS1, KRTAP10-9, KRTAP4-8,
KRTAP5-7, LCE3D, LEMD3, LIN28A, LLPH, LPGAT1, LRRC37A3, LTF, MAGED4B, MAP1LC3B, MLST8, MRPL23, MRPL41, MRPL45, MRPS5, MTFMT, NDUFS2, NIT2, NOTCH2NLA, NUP35, NUP58, NXF1, PARD3, PAX8, PDAP1,
PDCL2, PDE6H, PDSS1, PDZD4, PHGR1, PIK3CA, POLR1D, PPAT, PPP1R15B, PPP4R2, PSG2, PSMC5, PSMD8, RAD52, RAD9B, RALBP1, RANBP9, RBM44, RCOR1, RFC1, RGS13, RLIM, RPP25L, SCAF1, SCARF1,
SEC14L2, SEC16A, SFSWAP, SKA3, SKAP2, SKP2, SNAP23, SNX13, SNX14, SOX17, SPANXN3, SRP72, STARD6, STX5, SUB1, SUCLA2, TFB2M, TM2D2, TRAPPC13, TRAPPC4, TRMT10C, TUBG2, UBA6, UBAP2L, UBC,
UBE2H, UGT1A5, UGT2B15, UQCR11, UQCRQ, VEZF1, VPS35, VPS37A, WDR46, WDR74, WFDC13, WT1, YME1L1, YPEL5, YWHAE, ZNF431, ZNF501, ZNF593, ZNF705D, ZNF844
